Organism: Homo sapiens
Source: ChEA3 tissue library, ovary
Content: genes co-expressed with the factor in samples of this tissue

Co-expressed genes (300):
SSPN, SCNN1A, KIF1B, BICD1, SPON1, RASSF8, OR7G2, TMC4, SLC34A2, RAB11FIP4, KLHL14, PPFIBP1, DYRK1B, RP11-844P9.4, BNIP3P22, GRAMD2A, CP, LY75, CACNG4, KLK7, ST6GALNAC2, NPR1, SPINT2, TSHR, RNF150,
TNS3, ITGB8, CDC42EP4, SAMD4B, KRAS, MED29, ZNF780B, HOMER2, AKT2, ESR1, PLEKHB1, TM7SF3, SELENOV, PLD3, MUC16, DYRK2, KRT19, DTX3L, RHEX, SPINT1, VPS13D, THRSP, PARP9, FCGBP, ETV6,
ZNF503, POP4, DDI2, JUP, FGD4, RP11-169K16.8, SEMA5B, HIP1, DDR1, CLIC5, PAK1, CTTNBP2, KCTD21, EPHA3, TFPT, BMP7, RPS17P1, GUCY1B1, LYPD1, PAIP2B, KIAA0040, WDR5B, ZNF148, OR2X1P, WSCD2,
IRF2BP2, BPIFA2, THAP12P1, REST, PDE7A, MYO5B, SUPT5H, ATF7IP, NF1, KDM3B, CXXC5, DENND11, NOTCH2, PPL, TMTC1, RP11-255E6.5, VAV3, KCND2, KCNK15, SLC2A9, BCL2L11, RAB6B, RP11-483E23.4, ASXL2, ESRP1,
PBXIP1, PHC3, PSMC4, SLC49A4, SMPDL3B, MSL2, SCGB1C1, RPS16, EXOSC3P1, IFT57, RPL7L1P2, GNG2, CLMN, ILDR1, PARP14, MKRN1, TRBV12-5, NHSL3, ZBTB20, TDRD5, RSF1, SOX17, RP11-529A4.12, MED21, PELI2,
RALGAPB, ALG8, CRIP2, CLNS1A, TRAK1, RP11-81M19.3, PATJ, SPTLC3, PLEKHG1, TPRG1L, GALNT3, SUSD4, CEP68, TRBV6-5, KLHDC8A, SPEN, AC008984.6, AMOT, RP11-580P21.1, ZNF91, GRB7, TRBV5-4, SFT2D2, PTN, FHDC1,
KRT23, RAI2, PAK4, BEX4, PBX1, NDUFC2, TP53INP1, TRIM29, CCNE1, SLC2A3P2, AFDN, ZBED6, CCDC91, BIRC6, STON2, KMT2C, RP11-1060J15.3, MDK, RAPGEF3, RP11-705C15.2, PLXNB1, IFT172, PGPEP1, SRGAP3, SULF1,
ITGB5, THSD4, SYK, WNK1, KLRG2, FRMD4B, EID2, CNOT3, BICRAL, ITPR2, GPX3, RP11-511B23.4, ZHX2, TMCC3, NYNRIN, LMO3, NEO1, CD47, LSR, FBXO32, SCGB1C2, SLC35E2B, TAS2R38, DTX4, STK38L,
TRBV5-5, RP11-438P9.1, AVL9, PLTP, FBL, PRDM2, PCMTD2, MTCL2, ERC1, SLC15A2, RIPK4, KDM5A, CDH1, PAX8, MYO5C, MANSC1, KLF13, ADAD1P2, IFT122, RP11-655M14.14, COL23A1, ASS1, PLCG2, MTOR, URI1,
PURB, CCDC185, ZNF217, BEX2, RAPGEF5, CTSF, RP11-57G22.1, STON1, CCNP, TRRAP, ING4, SPG11, CX3CR1, NSD1, NDUFB4P6, RNPC3, ZBED2, ATP2B4, KAT6B, MISP, MBOAT7, USP54, BUD31P2, SERTAD3, TSEN34,
ZKSCAN1, MBOAT1, CLSTN1, ZC3H6, ST3GAL6, NR2F6, EHF, EXOC4, KLHL24, KIAA1217, INTS3, ST6GAL1, CTC-575C13.4, TMEM100, EIF4A2, WFDC2, LPP, LRRN2, RGCC, PCMTD1, SP1, KRT8, BCL9, CELSR2, KCTD12,
DLL3, AL513122.2, PRSS33, ZFP92, CD81, CDK13, ASH1L, PIK3R4, NDUFA3, STEAP2, KPNA1, UBN2, ERBB3, ZNF546, MYORG, AC013286.1, XKR4, PLXDC2, C2CD5, KCNK5, TM7SF2, PRKCI, CTDSP2, THEMIS2, H6PD

Transcription factor: BHLHE41 (basic helix-loop-helix family member e41)
